Organism: Homo sapiens
Source: Harmonizome dataset GO Biological Process Annotations 2023
Set type: biological process
Association: gene-biological process associations from curated gene annotations
Measurement: association by literature curation

Genes (25):
MT1G, AXL, IKZF1, PDE1B, BATF3, IL31RA, RELB, FLT3, MYH9, IFI16, CSF1R, THOC5, CLU, CSF2, TREM2, IRF8, LY6D, PIR, LYN, VEGFA, BMP4, LILRB1, IL4, PPARG, GAS6

Gene list: mononuclear cell differentiation
Link: http://amigo.geneontology.org/amigo/term/GO_1903131
